Meckel syndrome 4
Homo sapiens, Alliance of Genome Resources disease annotations

A Meckel syndrome that has material basis in an autosomal recessive mutation of the CEP290 gene on chromosome 12q21.32.

Identifier: DOID:0070118
Synonyms: Meckel-Gruber Syndrome, Type 4; Meckel syndrome type 4; MKS4
Parent terms: is a Meckel syndrome; is a polycystic kidney disease; is a polydactyly; is a Encephalocele
Evidence codes: IAGP association of genotype and phenotype

Associated genes (1):
- CEP290 (centrosomal protein 290): implicated, IAGP PMID:17705300; IAGP; IAGP PMID:17564974
